Organism: Bos taurus
Source: Gene Ontology annotations
Aspect: biological process
Evidence codes: IBA biological aspect of ancestor; IEA electronic annotation

Genes annotated directly (2):
- KIF5C (kinesin family member 5C): involved in, IEA
- STAU2 (staufen double-stranded RNA binding protein 2): involved in, IBA

GO term: anterograde dendritic transport of messenger ribonucleoprotein complex
The directed movement of a messenger ribonucleoprotein complex along microtubules in nerve cell dendrites towards the postsynapse.
Identifier: GO:0098964
Synonyms: anterograde dendritic transport of mRNA RNP complex
Parent terms: is a anterograde dendritic transport
